# NONHSAG005139

Organism: Homo sapiens
Source: miEAA, NPInter mature

microRNAs (3):
- hsa-miR-1197
- hsa-miR-22-3p
- hsa-miR-613
